Organism: Sus scrofa
Source: Gene Ontology annotations
Aspect: biological process
Evidence codes: IEA electronic annotation

Genes annotated directly (2):
- EFNA5 (ephrin A5): involved in, IEA
- NPR2 (natriuretic peptide receptor 2): involved in, IEA

Further genes annotated to more specific terms (1):
APP

GO term: collateral sprouting
The process in which outgrowths develop from the shafts of existing axons.
Identifier: GO:0048668
Parent terms: is a developmental cell growth; is a developmental growth involved in morphogenesis; part of axonogenesis
Child terms with annotated genes: collateral sprouting in absence of injury (1)
